Organism: Homo sapiens
Source: ChEA3 tissue library, retina
Content: genes co-expressed with the factor in samples of this tissue

Co-expressed genes (300):
XKR9, ZNF44, CFAP54, TBC1D32, KIF6, REXO1L1P, CD1A, NAALADL2, VWA3B, GLRA3, WHAMMP2, GNRHR2, AC079753.4, KCNJ6, STK33, SLC9A4, CALB1, PPIAL4G, RP11-159F24.2, GBP4, SEC14L6, DNAH3, NECTIN4-AS1, RP11-74M13.4, TDRD12,
IFIT2, CACNB4, MTND5P32, C5AR1, ABHD12B, CCT6B, KCNJ15, RP11-153M7.3, PLA2G7, MTCO3P13, SPINK1, ANKRD26P1, GABRA4, AL596220.1, POTEC, AL356289.1, CORIN, MUC3A, TEX9, FAM47E, TOGARAM2, LRTOMT, SHC4, TMPRSS11BNL, COL28A1,
LINC02898, SPTLC3, OR4A14P, CTC-281F24.3, C4orf36, C16orf54, L2HGDH, GRAMD4P3, ACSM2B, LIMS3, AC073065.3, WFDC11, ANKLE1, SLC11A1, OLA1P3, KLHL6, HERC2P8, VWA7, HERC2P5, BTNL9, TAC4, GYG2P1, ADAM29, PTPRC, TMEM182,
PRLHR, AL138479.3, HHLA1, C10orf53, ACKR2, SPC25, ZNF571, WDPCP, ACSM2A, CYSLTR1, MACC1, TCAF2, AL023806.1, RHOH, GABRP, DNAAF4, RP11-526A4.1, KIR3DX1, SKINT1L, TMEM212, ATP9B, OLR1, SCGB3A2, OR11A1, HHLA2,
UGT2B15, RP5-1000K24.2, SEL1L2, GLIPR1L2, ANKRD20A19P, AC009299.4, POU2AF1, ABCC9, GOLGA2P11, APOL4, FCGR2B, ATP1A4, ALG11, SULT1B1, GRIN2B, MGAT4C, USP17L11, MYLK3, ZNF670-ZNF695, GSTO2, GABRB2, KCNMB1, RP11-307A17.2, CCDC122, FBXO15,
FCRL5, PARP15, CHST12, RPL3L, ADAMTS4, OR7E94P, BLK, TNFRSF9, LPAL2, LST1, ASTN2, PPP5D1P, SLC19A3, EIF4E, MAB21L3, GPR4, IQCF3, GIMAP1, REL, CFAP92, MTND6P14, CNR2, NEGR1, PLEKHD1, XAF1,
BP-21201H5.1, FAM169BP, MTCO3P31, SLFN12L, CYP46A1, MS4A10, CYP2C9, MDH1B, ATP10B, CCDC144A, CFAP251, ATAD3C, PIK3C2G, HTN3, RP11-1217F2.17, SLC35F4, ORC4, ATP5MGL, CYP4F11, ZNF585B, AL354828.1, NLRP11, TPH2, ANKRD20A3P, MS4A2,
MROH7, RP11-402K9.1, POTEB, GALR1, ITK, ATP5F1AP10, ANXA13, VNN3P, CFAP69, TMC2, FAM120C, FBXO24, SHISAL2A, KLHL33, RP11-566K19.12, CCL5, ALPK1, KCNJ5, UGT1A1, SLC35E3, UTS2B, HLA-F, MYORG, TBC1D8B, OPHN1,
TIGIT, SIGLEC10, DUX4, HYKK, WHAMMP3, MX2, AC004980.9, ITGAD, CFAP221, SHISA9, EPPIN, CYB5R4, CCL3, DYNAP, MTCO3P17, TRPM8, ABO, KASH5, SCIMP, B4GALT4, MTCO2P12, WTIP, MTRFR, CD180, ANKRD20A8P,
CYP2B6, NDUFA9, HTN1, ITIH6, OR7A5, EPB41L4A, RGS13, HELB, RP11-455G16.1, HYAL4, FAM228B, C4BPB, TPM4P1, SCIN, CASP10, CSMD1, HNRNPA1P54, ERICH3, DDX60L, ANKEF1, KLRD1, PCDHA4, PRKCH, THUMPD1, SLC14A2,
PNLIPRP1, MYOM3, MUCL3, NCKAP1L, CEACAM22P, MUC17, NXNL2, CCDC125, RP4-771M4.2, SULT2A1, S100A7A, SLC38A6, KRT26, FUT3, ANKRD36BP2, C12orf76, MORC4, CCDC30, ACSM5P1, NOS1, IGFL2, FAM153B, ZNF519, SPATA17, APOB,
COG6, ARHGAP15, MTND5P11, DNAI4, ABCA9, ADH4, GAB3, SIGLEC8, CPN2, OFCC1, ANKS4B, SLC2A5, AKR1B15, ROCK1P1, MTND2P13, IKZF3, ASB4, HLA-DPA1, ZNF675, RP11-421K23.1, TESPA1, NLRP8, GDPGP1, NME7, LCLAT1

Transcription factor: ZNF365 (zinc finger protein 365)
